Organism: Homo sapiens
Source: Gene Ontology annotations
Aspect: biological process
Evidence codes: IDA direct assay; IEA electronic annotation; IMP mutant phenotype; ISS sequence or structural similarity; TAS traceable author statement

Genes annotated directly (6):
- ATG5: involved in, IEA
- BAG3 (BAG cochaperone 3): involved in, IEA
- HSP90AA1 (heat shock protein 90 alpha family class A member 1): involved in, TAS PMID:25719862
- HSPA8 (heat shock protein family A (Hsp70) member 8): involved in, TAS (part of cellular response to starvation) PMID:20176123; TAS PMID:25719862; IDA (part of positive regulation of ferroptosis) PMID:40281343; ISS
- LAMP2 (lysosome associated membrane protein 2): involved in, IMP PMID:24880125; IMP PMID:27628032; IDA PMID:36586411; IDA (part of protein catabolic process; part of negative regulation of NLRP3 inflammasome complex assembly) PMID:36586411; 4 more
- STUB1 (STIP1 homology and U-box containing protein 1): involved in, IEA

Further genes annotated to more specific terms (1):
CLU

GO term: chaperone-mediated autophagy
The autophagy process which begins when chaperones and co-chaperones recognize a target motif and unfold the substrate protein. The proteins are then transported to the lysosome where they are degraded.
Identifier: GO:0061684
Synonyms: chaperone-assisted selective autophagy
Parent terms: is a autophagy; is a protein catabolic process
Child terms with annotated genes: protein targeting to lysosome involved in chaperone-mediated autophagy (3)
